GO term: apical part of cell
Species: Rattus norvegicus
Database: Gene Ontology annotations
Description: The region of a polarized cell that forms a tip or is distal to a base. For example, in a polarized epithelial cell, the apical region has an exposed surface and lies opposite to the basal lamina that separates the epithelium from other tissue.
Identifier: GO:0045177
Synonyms: apical region of cell
Parent terms: is a cellular anatomical structure
Child terms with annotated genes: brush border (149); apical plasma membrane (500); apical cytoplasm (6); basal body patch (2)
Aspect: cellular component
Further genes annotated only to more specific terms: 493
Evidence codes: IBA biological aspect of ancestor; IDA direct assay; IEA electronic annotation; ISO sequence orthology; ISS sequence or structural similarity

Genes annotated directly (55):
- Abcb1a (ATP binding cassette subfamily B member 1A): located in, IDA PMID:20961954
- Acp3 (acid phosphatase 3): located in, IDA PMID:977936
- Adam17 (ADAM metallopeptidase domain 17): located in, IDA PMID:25232008
- Adam7 (ADAM metallopeptidase domain 7): located in, IDA PMID:1417724
- Adcy10 (adenylate cyclase 10): located in, IDA PMID:17959750; IDA PMID:22844459
- Atp2b1 (ATPase plasma membrane Ca2+ transporting 1): located in, IDA PMID:18395836
- Atp6v0a4 (ATPase H+ transporting V0 subunit a4): located in, IDA PMID:16192400; IEA; ISO
- Atp6v1c1 (ATPase H+ transporting V1 subunit C1): located in, IDA PMID:16192400
- Atp7b (ATPase copper transporting beta): located in, IDA PMID:15994426
- Ca2 (carbonic anhydrase 2): is active in, IBA | located in, IDA PMID:2129509; ISO
- Cd36 (CD36 molecule): located in, IDA PMID:9315741; ISO
- Cd36l1 (CD36 molecule like 1): located in, IDA PMID:9315741; ISO
- Cdh2 (cadherin 2): is active in, IBA
- Cdh23 (cadherin-related 23): located in, IDA PMID:15882573
- Clcn5 (Cl-/H+ antiporter 5): located in, ISS; IEA; ISO
- Crb1 (crumbs cell polarity complex component 1): is active in, IEA; ISO
- Crb2 (crumbs cell polarity complex component 2): is active in, ISO
- Crhr1 (corticotropin releasing hormone receptor 1): located in, IDA PMID:12911751
- Ctsl (cathepsin L): located in, IDA PMID:15761664
- Dab1 (DAB adaptor protein 1): located in, IDA PMID:19946030
- Dbh (dopamine beta-hydroxylase): located in, IDA PMID:20478367
- Dpep1 (dipeptidase 1): located in, ISS; IEA; ISO
- Drd3 (dopamine receptor D3): located in, IDA PMID:9822449
- Dync2h1 (dynein cytoplasmic 2 heavy chain 1): located in, IDA PMID:8832411; ISO
- Hfe (homeostatic iron regulator): located in, IDA PMID:16208485; ISO
- Hsd11b1 (hydroxysteroid 11-beta dehydrogenase 1): located in, IDA PMID:12810566
- Irf6 (interferon regulatory factor 6): is active in, IEA; ISO
- Itpr3 (inositol 1,4,5-trisphosphate receptor, type 3): located in, IDA PMID:8288584
- Kcnq1 (potassium voltage-gated channel subfamily Q member 1): is active in, ISO
- Klk1 (kallikrein 1): located in, IDA PMID:12558526
- LOC134486712 (platelet glycoprotein 4-like): located in, IDA PMID:9315741; ISO
- Lrp1 (LDL receptor related protein 1): located in, IDA PMID:20488202
- Mgst1 (microsomal glutathione S-transferase 1): located in, IDA PMID:9010624
- Mpdz (multiple PDZ domain crumbs cell polarity complex component): is active in, IBA
- Myo1b (myosin Ib): located in, IDA PMID:12486594
- Myo6 (myosin VI): located in, IDA PMID:11934687
- Nos3 (nitric oxide synthase 3): located in, IDA PMID:17123860
- Numb (NUMB, endocytic adaptor protein): located in, IDA PMID:12702648; ISO
- Otof (otoferlin): located in, IDA PMID:23719817
- Pals1 (protein associated with LIN7 1, MAGUK p55 family member): is active in, IEA; ISO
- Patj (PATJ, crumbs cell polarity complex component): is active in, IBA; ISO | located in, ISO
- Pdzd2 (PDZ domain containing 2): located in, IDA PMID:10896674
- Pebp1 (phosphatidylethanolamine binding protein 1): located in, IDA PMID:10639732
- Rapgef3 (Rap guanine nucleotide exchange factor 3): located in, IDA PMID:18495799
- Rdx (radixin): is active in, IBA | located in, IEA; ISO
- Reg3b (regenerating family member 3 beta): located in, IDA PMID:12764608
- Serpinb5 (serpin family B member 5): is active in, ISO
- Sipa1l3 (signal-induced proliferation-associated 1 like 3): located in, ISS; IEA; ISO
- Slc11a2 (solute carrier family 11 member 2): located in, IDA PMID:18420243; ISO
- Slc25a27 (solute carrier family 25, member 27): located in, IDA PMID:21397696
- Slco1a5 (solute carrier organic anion transporter family, member 1A5): located in, IDA PMID:11867608
- Srr (serine racemase): located in, IDA PMID:16289842
- Tomt (transmembrane O-methyltransferase): located in, ISS
- Umod (uromodulin): located in, IDA PMID:3910623
- Vldlr (very low density lipoprotein receptor): located in, IDA PMID:19946030

Genes annotated directly: located in, ISS; ISO (4):
C5ar1, C5ar2, Duox2, Emp2

Genes annotated directly: located in, IEA; ISO (19):
Abcg5, Amn, Chl1, Dchs1, Duoxa2, Dvl2, Edar, Fap, Fat4, Fzd3, Fzd6, Pard6b, Pcm1, Prkci, Ren, Tubg1, Ush1c, Vash1, Vcam1

Genes annotated directly: located in, ISO (56):
Abcb11, Actg1, Actg1l1, Acvr1, Adgrf5, Afdn, App, Aqp1, Aqp8, Arhgef18, Btd, Bysl, Cdc42, Cdh1, Cetn2, Clic4, Crb3, Ctnnb1, Cubn, Dync2li1, Eda, Enpep, Erbb3, Flot1, Homer1,
Homer2, Ifitm3, Itga8, Jag1, Kncn, Ldlr, Lgmn, Lrp2, Mir181a-1, Mir181a2, Myl12b, Nedd1, Nherf1, Nherf4, Nin, Nrg1, Ooep, P2rx4, Plat, Prkca, Ptch1, Reep6, Shroom3, Slc1a1, Slc4a9,
Slc7a11, Specc1, Spp1, Tjp1, Usp9x, Vamp7

Genes annotated directly: located in, IEA (6):
- Cdhr2 (cadherin-related family member 2)
- Dchs2 (dachsous cadherin-related 2)
- Mgam (maltase-glucoamylase)
- Mgam2 (maltase-glucoamylase 2)
- Pdzk1 (PDZ domain containing 1)
- Si (sucrase-isomaltase)

Genes annotated directly: is active in, IBA | located in, ISO (5):
- Epb41l4b (erythrocyte membrane protein band 4.1 like 4B)
- Ezr (ezrin)
- Msn (moesin)
- Nf2 (NF2, moesin-ezrin-radixin like (MERLIN) tumor suppressor)
- Svbp (small vasohibin binding protein)
